regulation of animal organ formation
Homo sapiens, miEAA, miRPathDB GO Biological process mature

microRNAs (5):
hsa-let-7c-3p, hsa-miR-101-3p, hsa-miR-214-3p, hsa-miR-3619-3p, hsa-miR-448
